Organism: Homo sapiens
Source: Enrichr library Rare Diseases AutoRIF ARCHS4 Predictions
Set type: genes associated with a disease
Resource: https://amp.pharm.mssm.edu/geneshot/

Genes (200):
LRP10, MGAT1, FURIN, TRAF1, ARHGAP45, LILRB3, SBNO2, NINJ1, RIN3, C5AR1, SH3BP1, GMIP, ITGAX, TGFB1, ADAM8, MX2, WAS, IRF1, HLA-DRB1, HK3, TOM1, EHD1, AMPD3, SLC43A2, IL6R,
CEBPB, EHBP1L1, LRRC25, NCF1C, FGR, CTDSP1, ABTB1, DOK3, CCR1, LAPTM5, BCL3, NFAM1, UNC93B1, NCF2, THEMIS2, IRF9, CD4, IFI30, PSAP, SELPLG, CYBA, HLA-B, ADGRE5, PLEKHO2, CSF2RB,
MYO1F, ADA2, RAPGEF1, NFKBIE, SIGLEC9, HCLS1, SHKBP1, SIRPA, IFNGR2, FCGRT, ALOX5, NPL, HLA-E, OSCAR, KLF13, CORO7, EVI2B, APBB1IP, VAV1, ACSL1, TNFRSF14, HCK, TNFAIP2, ARRB2, MOB3A,
CSK, IL4R, ARPC1B, VSIR, ADGRE2, STX11, CD53, MPEG1, GBP2, PIK3CD, NBEAL2, FCER1G, SECTM1, STK40, ADCY7, GPSM3, ANXA11, NCF1, NLRC5, EFHD2, CTSZ, FMNL1, MYO1G, RASSF5, TFEB,
MYO9B, PILRA, MAN2B1, PRKCD, TNFRSF1B, GRK2, ARHGEF2, STAT6, TICAM1, LILRB1, CDC42SE1, TAP1, SQOR, PTAFR, TPP1, CYTH4, ZC3H12A, SMAP2, CD14, TCIRG1, RHOG, PARVG, SIGLEC1, ITGAM, SPI1,
HLA-C, PIK3AP1, IRF5, CCR5, EMILIN2, IL17RA, LCP1, APOBR, ELL, ARAP1, TYMP, STXBP2, NFKB2, MAPKAPK2, GAK, ARHGAP27, AOAH, NCF1B, RAC2, TLR8, TMEM127, PLCB2, LCP2, PIK3R5, PPM1M,
CD68, LGALS9, CYTH1, LILRB2, TYK2, RELB, SUN2, PLEKHO1, ARHGEF1, IL10RA, DOCK2, AQP9, PTPN6, RELT, GRN, TRIM25, ELF4, FERMT3, NCKAP1L, LYN, VASP, TNIP1, CTSS, RPS6KA1, RNF19B,
LITAF, ARHGAP4, SIPA1, MVP, CYBB, LILRB4, OGFR, CORO1A, ARHGAP30, AP5B1, WIPF1, NADK, HLA-A, TYROBP, LSP1, TBXAS1, NOD2, SLC15A3, TLR2, MYD88, PARP10, LILRA6, NCF4, PPP1R18, GNAI2

Set: Allergic angiitis
